# PELP1

Organism: Homo sapiens
Source: miEAA, TransmiR Transcription factors precursor

microRNAs (5):
hsa-mir-200a, hsa-mir-429, hsa-mir-141, hsa-mir-200c, hsa-mir-200b
